Organism: Gallus gallus
Source: miEAA, miRBase Chromosomes precursor

microRNAs (23):
gga-mir-1781, gga-mir-6643, gga-mir-365-1, gga-mir-1615, gga-mir-1564, gga-mir-1786, gga-mir-7471, gga-mir-12225, gga-mir-1551, gga-mir-6686, gga-mir-1715, gga-mir-12224, gga-mir-6548, gga-mir-1763, gga-mir-1588, gga-mir-3533, gga-mir-2129, gga-mir-1644, gga-mir-33-2, gga-mir-365b, gga-mir-1682, gga-mir-193b, gga-mir-1554

microRNA set: Chromosome 14
